L-alanine catabolic process (GO:0042853)
Homo sapiens, miEAA, GO Annotations indirect mature

microRNAs (7):
hsa-miR-3190-5p, hsa-miR-3606-5p, hsa-miR-3926, hsa-miR-4786-5p, hsa-miR-548s, hsa-miR-6771-3p, hsa-miR-6849-3p
